Gene list: mir21
Organism: Homo sapiens
Source: Harmonizome dataset GeneRIF Biological Term Annotations
Set type: biological term
Association: gene-biological term associations from literature-supported statements describing functions of genes
Measurement: association by literature curation
microRNA 21. microRNAs (miRNAs) are short (20-24 nt) non-coding RNAs that are involved in post-transcriptional regulation of gene expression in multicellular organisms by affecting both the stability and translation of mRNAs. miRNAs are transcribed by RNA polymerase II as part of capped and polyadenylated primary transcripts (pri-miRNAs) that can be either protein-coding or non-coding. The primary transcript is cleaved by the Drosha ribonuclease III enzyme to produce an approximately 70-nt stem-loop precursor miRNA (pre-miRNA), which is further cleaved by the cytoplasmic Dicer ribonuclease to generate the mature miRNA and antisense miRNA star (miRNA*) products. The mature miRNA is incorporated into a RNA-induced silencing complex (RISC), which recognizes target mRNAs through imperfect base pairing with the miRNA and most commonly results in translational inhibition or destabilization of the target mRNA. The RefSeq represents the predicted microRNA stem-loop. [provided by RefSeq, Sep 2009] (NCBI Entrez Gene Database, 406991)

Genes (162):
MIR16-1, CACNB2, CASP3, PTGER4, ERBB2, RELA, JUN, MIR196A1, KLK3, GAS5, TGFB2, MIR19A, MIR155, MIR328, KLK11, CACNA1C, KRIT1, MIR30D, MIR199A1, MIR200A, MIR30C2, FOXP3, TLR7, MIR210, PHF8,
CTH, IRAK1, PRKCE, CCL20, EGFR, VMP1, MIR200B, TGFB1, MIR486-1, CDKN1B, CDK2AP1, PDCD4, MIR181A2, MSH2, CDC25A, NANOG, P2RX7, MIR222, MIR122, CD44, DROSHA, MIR196A2, MIR193A, MIRLET7A1, MARCKS,
BMP4, NPM1, MMP8, TIAM1, PPARA, PTEN, SPRY2, CSF1, GRHL3, TP63, MIR17, TNF, MIR199A2, STAT3, DCN, RPS6KB1, TIMP3, MIR30C1, MIR182, BMPR2, TGFBR2, TENT4B, SPRY1, VEGFA, MIR214,
MIR34A, MIR92A1, MIR197, NFKB1, MYCN, HOTAIR, MIR203A, SRRT, GDE1, THRB, MIR125A, IL6, RAN, SMAD7, MIR27B, SP1, WNT1, RPTOR, RASSF1, MIR29A, HAS2, CCND1, MIR181B1, BRAF, RNH1,
FASLG, MAPK1, HNRNPC, NOS3, MIR21, TPM1, MIR181A1, MAPK3, KLK13, TERT, MTOR, PTP4A3, MIR30B, MMP9, MIR27A, PTGER2, INPP5D, NPPA, MIR375, RHOB, JAG1, ESR2, AKR1B1, TP53, APC,
MIR223, SOD3, MIR141, IFNB1, MYD88, MIR342, AKT1, MIRLET7G, NEWENTRY, RECK, BCL2, ASPN, MIR126, MIR217, MIR143, COL4A1, NUCLEOLIN, MIR31, MIR206, FOSB, CYLD, CTNNB1, HIF1A, FOXO3, MIR146A,
AR, MIR145, COL1A1, HNF4A, MIR221, IGFBP3, MIR205, CDKN1A, SOX2, BTG2, THBS1, LEP
